Organism: Mus musculus
Source: Gene Ontology annotations
Aspect: biological process
Evidence codes: IEA electronic annotation; ISO sequence orthology; ISS sequence or structural similarity; NAS non-traceable author statement

Genes annotated directly (2):
- Tmem102 (transmembrane protein 102): involved in, IEA; ISO
- Mul1 (mitochondrial ubiquitin ligase activator of NFKB 1): involved in, ISS; IEA; ISO

Complexes and other annotated entities (1):
- Caspase-6 complex: involved in, NAS PMID:22018804

Further genes annotated to more specific terms (20):
Hspa1a Mpv17l Ier3 Bak1 Atp5if1 Gsk3b Siva1 Fzd9 Zfp13 Gclc Tmem14a Bok Bcl2l1 Slc25a5 Ckmt1 Lrrk2 Gsk3a Acaa2 Hip1r Slc35f6

GO term: regulation of mitochondrial outer membrane permeabilization involved in apoptotic signaling pathway
Any process that modulates the frequency, rate or extent of mitochondrial outer membrane permeabilization involved in apoptotic signaling pathway.
Identifier: GO:1901028
Synonyms: regulation of MOMP
Parent terms: is a regulation of mitochondrion organization; is a regulation of mitochondrial membrane permeability; is a regulation of transport
Regulates: regulates mitochondrial outer membrane permeabilization
Child terms with annotated genes: negative regulation of mitochondrial outer membrane permeabilization involved in apoptotic signaling pathway (13); positive regulation of mitochondrial outer membrane permeabilization involved in apoptotic signaling pathway (9)
